Organism: Homo sapiens
Source: Enrichr library Rummagene signatures
Set type: gene sets mined from supplementary tables of open-access papers
Resource: https://rummagene.com/

Labelled up (134):
SLC3A2, ABHD11, ZNF513, STK4, CLCN6, WDR4, SRSF3, SORD, RPL37AP8, NDUFS3, TBCA, ITPA, FUS, VWA5B2, MTURN, PDE7B, SNF8, MRPS2, ATF2, LLGL2, ATP2A1, CDH12, FOXM1, ADAMTS18, VAMP7,
CENATAC, MSRB3, KDM4C, KCNQ5, EIF4ENIF1, UPK1A, TMEM44, HMGA2, LRRC38, HOXA2, ADAM9, DPYD, DTYMK, RPL37A, BUD23, ZFPM2, MOCS2, GATA2, CRIP2, ZBED5, NT5C3B, LAMA4, GLIS2, POLM, TTC39C,
KLHL7, UBQLN1, WDR13, POLD1, VCPKMT, ADAMTS19, WARS2, OR6C2, FILIP1, CDK10, BRCA1, NOP56, CNTF, BABAM2, BIRC5, GLRX5, MECOM, SPATA2L, SLC25A18, CDK14, COXFA4L2, ROGDI, MPDU1, GINS4, SHMT2,
EIF6, ACACA, DEDD2, NALF1, EMSY, NRM, NUDT13, COL6A2, WDR81, NPY2R, PP2D1, VPS9D1, GAREM1, NPPA, SOX15, DIS3L, PLEKHA7, ERO1A, PTPMT1, NSUN2, KBTBD4, ZFP91, LY6K, TNPO1, POFUT2,
SNX17, TNFAIP3, CBY3, HOXA13, AGAP3, HOXA1, TKT, CYYR1, RBM5, GLIPR1, CCDC62, SV2C, GRTP1, COG7, RBKS, FN3KRP, LAP3, RAB5A, AKAP1, TOX, TRHDE, XPC, LRRC75A, LYPLAL1, DNASE1,
SLC25A37, RAB30, OR6C70, PKD1, ALG3, NEK11, DCTN5, DSG2, SAE1

Set: PMC5531683-ppat.1006508.s006.xlsx-KSHV Vs Mock up-Unnamed 18
Study: PMC5531683
